microRNA set: junctional sarcoplasmic reticulum membrane (GO:0014701)
Species: Homo sapiens
Database: miEAA, GO Annotations indirect mature

microRNAs (116):
- hsa-miR-8079
- hsa-miR-642a-5p
- hsa-miR-6499-3p
- hsa-miR-6805-3p
- hsa-miR-1205
- hsa-miR-25-3p
- hsa-miR-197-3p
- hsa-miR-6747-3p
- hsa-miR-6829-3p
- hsa-miR-4781-3p
- hsa-miR-8082
- hsa-miR-6845-3p
- hsa-miR-1470
- hsa-miR-4667-3p
- hsa-miR-588
- hsa-miR-455-3p
- hsa-miR-449b-3p
- hsa-miR-640
- hsa-miR-4751
- hsa-miR-4311
- hsa-miR-6730-3p
- hsa-miR-411-5p
- hsa-miR-3606-3p
- hsa-miR-7974
- hsa-miR-513c-3p
- hsa-miR-3194-3p
- hsa-miR-5193
- hsa-miR-4469
- hsa-miR-6847-5p
- hsa-miR-548s
- hsa-miR-24-3p
- hsa-miR-4755-3p
- hsa-miR-122-5p
- hsa-miR-6835-3p
- hsa-miR-335-3p
- hsa-miR-488-5p
- hsa-miR-7-5p
- hsa-miR-1245a
- hsa-miR-186-3p
- hsa-miR-17-5p
- hsa-miR-3166
- hsa-miR-4639-3p
- hsa-miR-504-3p
- hsa-miR-3158-5p
- hsa-miR-8057
- hsa-miR-3974
- hsa-miR-603
- hsa-miR-502-3p
- hsa-miR-202-5p
- hsa-miR-4534
- hsa-miR-7703
- hsa-miR-1289
- hsa-miR-5693
- hsa-miR-4695-3p
- hsa-miR-3187-3p
- hsa-miR-3135b
- hsa-miR-500b-3p
- hsa-miR-1184
- hsa-miR-4435
- hsa-miR-4284
- hsa-miR-1273h-3p
- hsa-miR-1910-5p
- hsa-miR-3929
- hsa-miR-99a-5p
- hsa-miR-6514-5p
- hsa-miR-3652
- hsa-miR-6832-5p
- hsa-miR-193b-5p
- hsa-miR-6513-3p
- hsa-miR-4761-5p
- hsa-miR-3941
- hsa-miR-4701-5p
- hsa-miR-498-5p
- hsa-miR-6749-3p
- hsa-let-7a-5p
- hsa-miR-5698
- hsa-miR-6791-3p
- hsa-miR-1257
- hsa-miR-520a-5p
- hsa-miR-21-5p
- hsa-miR-100-5p
- hsa-miR-4294
- hsa-miR-525-5p
- hsa-let-7c-5p
- hsa-miR-1305
- hsa-miR-4309
- hsa-miR-128-3p
- hsa-miR-4430
- hsa-miR-8485
- hsa-miR-4687-3p
- hsa-miR-335-5p
- hsa-miR-17-3p
- hsa-miR-561-5p
- hsa-miR-491-3p
- hsa-miR-362-3p
- hsa-miR-5691
- hsa-miR-6773-3p
- hsa-miR-4716-5p
- hsa-miR-501-3p
- hsa-miR-583
- hsa-miR-513a-3p
- hsa-miR-1276
- hsa-miR-329-3p
- hsa-miR-4789-3p
- hsa-miR-6879-3p
- hsa-miR-6892-3p
- hsa-miR-330-3p
- hsa-miR-4478
- hsa-miR-4771
- hsa-miR-148b-3p
- hsa-miR-1303
- hsa-miR-483-5p
- hsa-miR-3198
- hsa-miR-2276-5p
- hsa-miR-143-5p
- hsa-miR-3180-5p
